Relations of Homo sapiens SSR3 in curated interaction databases, through Pathway Commons

SSR3 interacts with APP (BIND); AQP2 (BioGRID) [PMID 28931009]; ARHGEF10L (BioGRID) [PMID 32203420]; ASPM (IntAct/BioGRID) [PMID 26496610]; ATF2 (BIND) [PMID 15546613]; ATF7IP2 (IntAct/BioGRID) [PMID 30021884]; ATP5MG (BioGRID) [PMID 26344197]; BABAM2 (IntAct/BioGRID) [PMID 19615732]; BCAR1 (IntAct) [PMID 28007913]; BCKDK (IntAct/BioGRID) [PMID 32707033]; BRF2 (IntAct) [PMID 17353931]; CANX (IntAct/BioGRID) [PMID 29568061, 35271311]; CAPZB (BioGRID) [PMID 35271311]; CCDC47 (BioGRID) [PMID 35271311]; CEBPA (BIND) [PMID 15588942]; CEBPD (BIND) [PMID 15588942]; CEBPE (BIND) [PMID 15588942]; CEP164 (IntAct/BioGRID) [PMID 26638075]; CFTR (IntAct) [PMID 26618866, 36012204]; CHMP4C (BioGRID) [PMID 31586073]; CHORDC1 (IntAct/BioGRID) [PMID 26496610]; CLEC16A (BioGRID) [PMID 36538041]; CLTC (BioGRID) [PMID 26344197]; CNTRL (IntAct/BioGRID) [PMID 26638075]; COL6A6 (IntAct/BioGRID) [PMID 30021884].
SSR3 interacts with COQ8A (IntAct/BioGRID) [PMID 32707033]; COX4I1 (BioGRID) [PMID 26344197]; CREBBP (BIND) [PMID 15619633]; CTBP1 (IntAct) [PMID 31041561]; CYP2C9 (IntAct/BioGRID) [PMID 30021884]; DDOST (BioGRID) [PMID 22939629, 26344197, 35271311]; DDX21 (BioGRID) [PMID 22939629]; DDX39A (BioGRID) [PMID 26344197]; DDX39B (BioGRID) [PMID 26344197]; DNMT1 (BIND) [PMID 15688037]; DNMT3A (BIND) [PMID 15688037]; DNMT3B (BIND) [PMID 15688037]; DRG1 (BioGRID) [PMID 35271311]; E2F1 (BIND) [PMID 10766737, 11799067, 12808131]; E2F2 (BIND) [PMID 10766737]; E2F3 (BIND/IntAct/BioGRID) [PMID 10766737, 30021884]; E2F4 (BIND) [PMID 10766737, 11799067, 15525513, 15782160]; EGLN3 (BioGRID) [PMID 26972000]; ELP3 (BIND) [PMID 15616580]; EPHA2 (IntAct/BioGRID) [PMID 26496610]; ERLIN1 (BioGRID) [PMID 22939629]; ESR1 (IntAct/BioGRID) [PMID 31527615]; ESR2 (BioGRID) [PMID 29509190]; EZH2 (BioGRID) [PMID 36517590]; FAM120A (IntAct/BioGRID) [PMID 30021884].
SSR3 interacts with FAM162A (BioGRID) [PMID 22939629]; FANCD2 (BioGRID) [PMID 31180492]; FBXW7 (BioGRID) [PMID 33658012]; FZR1 (BioGRID) [PMID 33306668]; GRIK3 (IntAct/BioGRID) [PMID 30021884]; GSTK1 (IntAct) [PMID 17353931]; H3-4 (BIND) [PMID 15619633, 16025112]; H4C1 (BIND/BioGRID) [PMID 15688037, 30804502]; H4C11 (BIND/BioGRID) [PMID 15688037, 30804502]; H4C12 (BIND/BioGRID) [PMID 15688037, 30804502]; H4C13 (BIND/BioGRID) [PMID 15688037, 30804502]; H4C14 (BIND/BioGRID) [PMID 15688037, 30804502]; H4C15 (BIND/BioGRID) [PMID 15688037, 30804502]; H4C16 (BIND/BioGRID) [PMID 15688037, 30804502]; H4C2 (BIND/BioGRID) [PMID 15688037, 30804502]; H4C3 (BIND/BioGRID) [PMID 15688037, 30804502]; H4C4 (BIND/BioGRID) [PMID 15688037, 30804502]; H4C5 (BIND/BioGRID) [PMID 15688037, 30804502]; H4C6 (BIND/BioGRID) [PMID 15688037, 30804502]; H4C8 (BIND/BioGRID) [PMID 15688037, 30804502]; H4C9 (BIND/BioGRID) [PMID 15688037, 30804502]; HDAC1 (BIND) [PMID 15619633, 15688037]; HDAC2 (BIND) [PMID 15619633]; HDAC3 (BIND) [PMID 15619633]; HDAC4 (BIND) [PMID 15619633].
SSR3 interacts with HDAC5 (BIND) [PMID 15619633]; HDLBP (BioGRID) [PMID 36244648]; HES1 (BIND) [PMID 15546612]; HIF1AN (IntAct/BioGRID) [PMID 26972000]; HMGCS2 (BioGRID) [PMID 33961781]; HNF4A (BIND) [PMID 14988562]; HNRNPC (BioGRID) [PMID 22939629]; HSCB (IntAct/BioGRID) [PMID 28380382]; HSD17B12 (BioGRID) [PMID 26344197]; HSP90AA1 (BioGRID) [PMID 22939629]; JUN (BIND/IntAct) [PMID 15546613, 25609649]; KAT2B (BIND) [PMID 15616580]; KIF14 (BioGRID) [PMID 31586073]; KIF20A (BioGRID) [PMID 31586073]; KLHL29 (BioGRID) [PMID 24778252]; KLRC4 (IntAct/BioGRID) [PMID 30021884]; KPNA5 (IntAct) [PMID 25158218]; KRT25 (BIND) [PMID 15546612]; LMBR1L (BioGRID) [PMID 31073040]; MAGT1 (BioGRID) [PMID 26344197]; MAPRE1 (BioGRID) [PMID 35271311]; MECP2 (BIND) [PMID 14633992]; MEP1B (IntAct) [PMID 27180358]; MYH14 (IntAct/BioGRID) [PMID 26496610]; NDNF (IntAct/BioGRID) [PMID 30021884].
SSR3 interacts with NGEF (BioGRID) [PMID 32203420]; NR2C2 (BioGRID) [PMID 30463901]; NUDCD2 (BioGRID) [PMID 32665550]; OST4 (BioGRID) [PMID 35271311]; PCBP4 (BioGRID) [PMID 33961781]; PCDHB15 (IntAct/BioGRID) [PMID 26496610]; PDE4B (BioGRID) [PMID 34039624]; PGRMC1 (BioGRID) [PMID 35271311]; PHB1 (BioGRID) [PMID 26344197, 27025967]; PHLDA3 (IntAct) [PMID 17353931]; PIAS2 (BIND) [PMID 15580267]; PINX1 (IntAct) [PMID 17353931]; PLEKHA4 (BioGRID) [PMID 31091453]; POLR2A (BIND) [PMID 15546612]; PRC1 (BioGRID) [PMID 31586073]; PRMT7 (IntAct/BioGRID) [PMID 26496610]; PRRC2A (BIND/IntAct/BioGRID/HPRD) [PMID 14667819]; PSEN1 (IntAct/BioGRID) [PMID 25959826]; PSPC1 (BioGRID) [PMID 35271311]; PTP4A3 (IntAct) [PMID 17353931]; RAB5IF (IntAct/BioGRID) [PMID 17353931]; RABAC1 (IntAct/BioGRID) [PMID 32296183]; RAC1 (BioGRID) [PMID 31871319]; RACK1 (BioGRID) [PMID 35271311]; RAF1 (BioGRID) [PMID 36244648].
SSR3 interacts with RB1CC1 (BioGRID) [PMID 34226595]; RBL2 (BIND) [PMID 15525513]; RBM39 (BioGRID) [PMID 35271311]; RBM42 (BioGRID) [PMID 35271311]; RBM8A (BioGRID) [PMID 35271311]; RBPJ (BIND) [PMID 15546612]; REST (BIND) [PMID 15035981]; RHOA (BioGRID) [PMID 31871319]; RNF4 (BioGRID) [PMID 29180619]; RPL10A (BioGRID) [PMID 26344197]; RPL14 (BioGRID) [PMID 26344197]; RPL5 (BioGRID) [PMID 22939629, 35271311]; RPLP2 (BioGRID) [PMID 26344197]; RPN1 (BioGRID) [PMID 22939629, 32788342, 35271311]; RPN2 (BioGRID) [PMID 35271311]; RPS16 (BioGRID) [PMID 35271311]; RPS8 (IntAct/BioGRID) [PMID 30021884]; RRP1B (IntAct) [PMID 20926688]; RTN4 (BioGRID) [PMID 26344197]; RYBP (IntAct) [PMID 34316702]; SAP18 (BioGRID) [PMID 22939629]; SCLT1 (IntAct/BioGRID) [PMID 26638075]; SEC61A1 (BioGRID) [PMID 26344197]; SEC61B (BioGRID) [PMID 35271311]; SEPTIN7 (BioGRID) [PMID 22939629].
SSR3 interacts with SERPINB8 (IntAct/BioGRID) [PMID 30021884]; SF3B1 (BioGRID) [PMID 22939629]; SF3B3 (BioGRID) [PMID 22939629]; SLC22A14 (IntAct/BioGRID) [PMID 30021884]; SMARCA4 (BIND) [PMID 15035981, 15616580]; SMARCA5 (BIND) [PMID 15616580]; SMARCC2 (BIND) [PMID 15035981]; SND1 (BioGRID) [PMID 22939629]; SNU13 (BioGRID) [PMID 22939629]; SP1 (BIND) [PMID 15619633]; SP3 (BIND) [PMID 15619633]; SPAG1 (IntAct/BioGRID) [PMID 30021884]; SPRTN (BioGRID) [PMID 33567341]; SQSTM1 (BioGRID) [PMID 30581152]; SRP19 (BioGRID) [PMID 35271311]; SRP68 (BioGRID) [PMID 35271311]; SRP72 (BioGRID) [PMID 35271311]; SRP9 (BioGRID) [PMID 35271311]; SSR1 (BioGRID/HPRD) [PMID 7916687, 26344197, 34079125]; SSR2 (IntAct/BioGRID/HPRD) [PMID 7916687, 30021884]; SSR4 (HPRD) [PMID 7916687]; SUPT16H (BIND) [PMID 15546612]; TAF1 (BIND) [PMID 12808131]; TCEAL1 (BioGRID) [PMID 17353931]; TCTN2 (IntAct/BioGRID) [PMID 26638075].
SSR3 interacts with TCTN3 (IntAct/BioGRID) [PMID 26638075]; TIPARP (BioGRID) [PMID 35439318]; TMCO1 (BioGRID) [PMID 26344197]; TOMM22 (BioGRID) [PMID 26344197]; TOP2A (BioGRID) [PMID 35271311]; TRAT1 (BioGRID) [PMID 33961781]; TRIM14 (BioGRID) [PMID 29053956]; TRIM25 (BioGRID) [PMID 29117863]; TRIM28 (BioGRID) [PMID 29955894]; TRIM67 (BioGRID) [PMID 36215168]; UQCRC2 (BioGRID) [PMID 26344197]; USP43 (IntAct/BioGRID) [PMID 26496610]; VDAC1 (BioGRID) [PMID 26344197]; VDAC2 (BioGRID) [PMID 26344197]; VDAC3 (BioGRID) [PMID 26344197]; VIRMA (BioGRID) [PMID 29507755]; WRAP73 (IntAct) [PMID 17353931]; WWOX (BioGRID) [PMID 30619736]; XRCC3 (IntAct/BioGRID) [PMID 26496610]; YIPF5 (IntAct/BioGRID) [PMID 26496610]; ZDHHC5 (IntAct) [PMID 31402609]; ZRANB1 (BioGRID) [PMID 35944360]; ZWINT (IntAct/BioGRID) [PMID 26496610].
SSR3 is in a complex with SSR1 (IntAct) [PMID 14681455, 28218252, 36697828]; SSR2 (IntAct) [PMID 14681455, 28218252, 36697828]; SSR4 (IntAct/CORUM) [PMID 7916687, 10471800, 14681455, 28218252, 36697828].